Disease: megalencephaly-capillary malformation-polymicrogyria syndrome
Species: Homo sapiens
Database: GenCC gene-disease validity submissions
Identifier: MONDO:0011240

Genes (1):
- PIK3CA (phosphatidylinositol-4,5-bisphosphate 3-kinase catalytic subunit alpha): strong (autosomal dominant, Ambry Genetics); strong (autosomal dominant, Genomics England PanelApp); strong (autosomal dominant, Labcorp Genetics (formerly Invitae)) PMID:15930273 PMID:17376864
